GO term: glucose mediated signaling pathway
Species: Arabidopsis thaliana
Database: Gene Ontology annotations
Description: The process in which a change in the level of mono- and disaccharide glucose trigger the expression of genes controlling metabolic and developmental processes.
Identifier: GO:0010255
Synonyms: glucose mediated signalling
Parent terms: is a hexose mediated signaling; part of cellular response to glucose stimulus
Aspect: biological process
Evidence codes: IMP mutant phenotype

Genes annotated directly (6):
- GNC (GATA type zinc finger transcription factor family protein): acts upstream of or within, IMP PMID:16262716
- HXK1 (hexokinase 1): acts upstream of or within, IMP PMID:12690200 | involved in, IMP PMID:17081979
- ABF2 (abscisic acid responsive elements-binding factor 2): acts upstream of or within, IMP PMID:15361142
- VAB1 (ATPase, V1 complex, subunit B protein): acts upstream of or within, IMP PMID:17081979
- RPT5B (26S proteasome AAA-ATPase subunit RPT5B): acts upstream of or within, IMP PMID:17081979
- AT5G25560 (CHY-type/CTCHY-type/RING-type Zinc finger protein): involved in, IMP PMID:36991149
